DPYS (Homo sapiens): relations recorded in curated interaction databases

DPYS interacts with ADM (BioGRID) [PMID 26186194]; APPBP2 (IntAct/BioGRID) [PMID 32296183]; BAG6 (IntAct) [PMID 32814053]; CHAT (IntAct) [PMID 32814053]; DEAF1 (HPRD) [PMID 10956643]; DNALI1 (IntAct) [PMID 32814053]; DPYSL2 (IntAct/BioGRID) [PMID 28514442, 33961781]; DPYSL3 (IntAct/BioGRID) [PMID 28514442, 33961781]; DPYSL4 (BioGRID) [PMID 33961781]; DPYSL5 (IntAct/BioGRID) [PMID 28514442, 33961781]; FGFR3 (IntAct) [PMID 32814053]; GRIN2C (IntAct) [PMID 32814053]; GSN (IntAct) [PMID 32814053]; HRAS (IntAct) [PMID 32814053]; KLF11 (IntAct) [PMID 32814053]; NUP58 (IntAct) [PMID 32814053]; PLEKHA4 (BioGRID) [PMID 31091453]; TMEM41B (BioGRID) [PMID 26186194]; UBQLN1 (IntAct) [PMID 32814053].